# GO0045263 proton transporting atp synthase complex coupling factor f o

Organism: Homo sapiens
Source: miEAA, miRWalk GO mature

microRNAs (10):
hsa-miR-877-5p hsa-miR-149-5p hsa-miR-103a-3p hsa-miR-1260b hsa-miR-185-5p hsa-miR-629-5p hsa-miR-744-5p hsa-miR-125a-5p hsa-miR-16-5p hsa-miR-92b-3p
